Organism: Homo sapiens
Source: Harmonizome dataset COSMIC Cell Line Gene Mutation Profiles
Set type: cell line
Association: gene-cell line associations by mutation of gene in cell line
Measurement: gene mutation by data aggregation

Genes (306):
SIGLEC8 GPIHBP1 ULBP1 CFTR ZNF2 AARSD1 DYNC2H1 TAS2R19 FRMD4A RHBG ADAMTS20 OASL PCDHGB4 SOX10 ZNF536 SLC12A3 COASY TAF9 CDC42EP1 PLEKHM2 COLGALT2 LTB PRMT6 ERBB4 IL4R
AJUBA TRIM50 FSCB KIDINS220 EML5 KIT PSG6 DDX12P NEDD1 MED12 RNF133 SHROOM2 CACNA1E DPY19L2 RFTN1 ATXN10 NPY4R HERC1 CPD RBSN CDC14A ANKRD18B MYH1 ZNF461 HCAR1
RAD51AP2 RCL1 NEBL DDX46 SERPINB8 PTCD2 ADAT2 RFPL4A SLC67A2 TGM7 LOXHD1 CCDC144A FMN1 RGS22 DLG5 KRTAP5-1 TTN VANGL1 CPN2 AMBP AGL IQSEC3 FGL2 FRAS1 MELK
PTPN2 EP400 PPFIA1 FKBP1C AKNA PCDHB2 CHRNA3 KDM1A HIVEP1 SMYD2 SORL1 TLN2 LPIN1 KAT6B SEC24D LOC390956 ASXL1 RYR2 KREMEN1 STAB1 EBF1 MUSK TUBB7P PSG8 ESYT1
NR2C1 MACC1 SLC29A4 GUCY2C HLTF FLG2 CSMD2 LY86 OR2T1 MECP2 MCF2L PLEC TNP1 GLB1L2 FAM9B ADAMTSL2 CNTNAP3B ANLN PUM3 TRPV2 CRYBG1 CYP26A1 F5 OCA2 GARNL3
BTN3A1 RELA OXER1 IFT140 FER1L6 TAAR6 IL17RC YIF1A KIR2DL1 CDHR1 LRRIQ3 JPH3 MUCL1 AKAP6 PUS1 LCE2D RYR3 NDC1 PPRC1 DPP6 NAPSA SLAIN2 PKD1L2 AGER TBCK
OR6Y1 LORICRIN ZNF721 SLC4A11 CAPN3 PCDHGA6 TFPI2 GGA3 ALDH1L1 TMC6 ZNF20 TULP1 OGDHL ZEB2 DNA2 ZNF25 DYSF KRT39 TRIM42 ATP5F1A PLIN4 HMGCR TGM2 ITGA7 ADSS1
BRAF ITPKC KRTAP16-1 TNFAIP1 CLTCL1 HOXA3 ATP1A1-AS1 MRGPRX1 DDO LMF1 MUC16 ARID1B KRT37 MANSC4 CUX2 PLEKHG1 UFSP2 ZIC3 GBP1 TRIM71 CCDC136 KMT2D TNXB FCGBP LTK
INPP4B SLC35G5 ADAMTS2 LIN9 HRNR TSTD2 OR2L2 HAUS3 ULK3 DNAH5 PAN2 PTPRG EPHB3 DBF4B ZNF621 KDM6B EMC3 GZMM STAU1 COL11A1 TYRO3 REG3A KIF26A CLCN6 PARD3
TANC2 FAM135A TET2 FAM171B COL11A2 PLXNB1 TSPAN33 GRM7 RAB19 LBR OR4A15 ZNF202 PTH2R MAGI1 EIF2AK1 EBP SLC6A20 MYO1C PTPRU OR8I2 RIPK2 RFC2 MYH15 RYR1 SYNGR1
DMD FMNL1 OR4N4 COL28A1 MEGF11 ABCG8 PTGES3L-AARSD1 TTC39B RAB3D POM121 SMC3 PCDHB10 USP47 CD34 PPP2R5E TMCO6 ENO4 ADAMTS14 AURKA ALK CEP95 NCKAP1L ABCA1 APBA2 GRIN2A
KAZN ATP10A CYP2F1 SAMD7 FAM50A TGFBR3 PRKCZ RPL14 CHD3 PEX14 TRIM66 ZCCHC7 WNK4 PLXNA3 TTLL8 AKAP11 HIRA PLEKHG6 FGF4 MYBPC2 WWP1 DNAH10 ACTL6B WDR11 SCN7A
OXR1 BFAR THAP12 DHX57 SBNO1 RAD51B

Set: SIG-M5
disease: leukemia, acute monocytic (Cell Line Ontology, CLO_0009016)
